# LINC01427

Organism: Homo sapiens
Source: Enrichr library lncHUB lncRNA Co-Expression
Set type: genes whose expression correlates most with the named gene across public RNA-seq samples
Resource: https://amp.pharm.mssm.edu/lnchub/

Genes (100):
BECN2, CABP2, CCDC116, CCT8L2, CDCP2, CIMAP1A, DEFB113, DEFB128, DEFB136, DNAJB8, DRC11L, DUX4, ELOA3BP, ELOA3DP, ELOA3P, FAM186A, FOXD4L4, GOLGA6L2, GOLGA6L22, GOLGA6L6, GPR148, IFNA4, IQCF2, KRTAP10-9, LITAFD,
LRTM3, MRGPRG, NEBL, OR10AG1, OR10C1, OR10G6, OR10G9, OR10K1, OR10K2, OR10Z1, OR13C8, OR14J1, OR1A1, OR1S1, OR1S2, OR2A5, OR2AJ1, OR2F2, OR2J1, OR2M2, OR2T1, OR4C12, OR4C16, OR4E2, OR4K17,
OR4X1, OR51A4, OR51M1, OR52M1, OR5A2, OR5AR1, OR5AS1, OR5H14, OR5K4, OR5L2, OR5P2, OR5W2, OR6B1, OR6F1, OR6J1, OR6K6, OR8B12, OR8D1, OR8U3, PRKACG, SLC36A3, SPATA31D4, TAS2R16, TBC1D26, TBC1D28,
TTLL8, USP17L10, USP17L11, USP17L12, USP17L13, USP17L15, USP17L17, USP17L18, USP17L19, USP17L2, USP17L20, USP17L21, USP17L22, USP17L23, USP17L24, USP17L25, USP17L26, USP17L27, USP17L28, USP17L29, USP17L30, USP17L5, USP17L7, USP17L8, VN1R4
